Disease: Pneumonitis
Species: Homo sapiens
Database: DisGeNET, all sources
UMLS: C3714636
Class: Disease or Syndrome

Score 0.3 or more (54):
CCL2 IL1B IL6 IL13 IL17A TGFB1 TLR4 TNF IL33 IFNG MYD88 HMOX1 IL4 CXCL1 CCL11 SIRT1 PARP1 CCL24 CXCL5 AHR IKBKB CXCR2 IL18 MYLK CCR2
AGT CASP1 CSF2 EGR1 CXCR3 IL1R1 IL6ST PF4 CCL8 CCL17 CCL19 SPP1 TNFRSF1A TNFRSF1B ABCF1 CD40LG CCR1 CCR6 IL2RB IL5RA ITGB2 CXCL9 POMC CCL4 CCL7
CCL20 CX3CL1 IL1R2 CCR9

Score 0.1 to 0.3 (12):
CFTR, GABPA, HMGB1, CXCL8, IL10, MPO, NFE2L2, PDCD1, SFTPD, CD274, NLRP3, COPD

Score below 0.1, mostly text-mined (630):
MAPK14, EGFR, IL5, CRK, HIF1A, PPARG, MAPK1, AIMP2, GRAP2, AHSA1, RNF19A, POLDIP2, CXCL2, ICAM1, IL1A, SERPINE1, PIK3CD, PIK3CG, ROS1, STAT3, SCGB1A1, MYDGF, ACE, DECR1, ELANE,
GPT, IL9, PTGS2, TLR2, VEGFA, ALOX5, CAV1, CYBB, GNE, PIK3CA, PIK3CB, TP53, ATM, PRMT1, HSPB1, MT-CO2, PDE4A, PTGDS, TLR3, SOCS3, SMUG1, IL22, IL17D, IL25, WDR26,
IL27, MIR155, ADAM8, AKT1, ANGPT1, ARG1, CD44, CEL, CCR4, LTB4R, CCN2, ELN, F2R, FCGR3A, FOXM1, FOS, FOSB, FPR1, MTOR, HSPB2, IFNA1, IFNA13, ITGAX, JUN, JUNB,
JUND, MIP, MMP9, MUC1, NOS3, PLA2G1B, RAC1, SFTPB, SFTPC, TIMP1, VCAM1, SEMA7A, NR1I2, HSPB3, NMU, SLC27A5, HPGDS, FOXP3, ACE2, TRPM8, PARP9, TSLP, MIR125A, MTCO2P12, ABCA3,
ADORA2B, ALK, ALOX15, APEX1, APOA1, AR, ARSA, ALDH7A1, BCL2, TSPO, CASP3, CAT, RUNX1, ENTPD1, CCR8, CREBBP, CSF1, CTLA4, CTNNB1, CTSG, DNASE1, MARK2, F2RL1, F3, FOXO3,
FPR2, NR3C1, GZMB, HP, HSPA1A, HSPA1B, CCN1, IL2, IL2RA, CXCL10, LEP, LGALS3, MCL1, MIF, MMP8, MRC1, MTHFR, MUC5AC, NFATC2, NOS2, OSM, PGF, PI3, PLD2, MAPK3,
PTAFR, RGS2, RPS19, S100A9, CCL3, CCL18, CXCL12, SELL, SLC12A2, ADAM17, THBS1, NKX2-1, TM7SF2, TNFAIP6, TNNI3, VIP, CXCR4, ARHGEF5, DEGS1, AOC3, SGPL1, TIMELESS, TRPA1, GDF15, CLOCK,
HDAC6, PLXNC1, RIPK3, PTGDR2, KLHL2, ICOSLG, HAVCR1, IL37, IL17C, TREM1, ACKR3, SIGIRR, CRLF2, SLC52A2, HAVCR2, HSH2D, SCGB3A2, PWAR1, MIR21, MIR511, SFTPA1, SFTPA2, ABCA1, ABL1, ADA,
ADORA2A, ADORA3, ADRB2, AGER, AKT2, ALB, AKR1B1, ALOX12, ANGPT2, ANK1, ANXA2, ANXA5, AOAH, AOC2, APOE, APRT, FAS, FASLG, AQP1, AQP4, AQP5, ATF3, BCL6, BDKRB1, BMP4,
BMP6, BRAF, SERPING1, C3AR1, C5AR1, CALCR, CALR, CD2, CD5L, CD14, CD28, TNFRSF8, CD40, CD74, CDKN2A, CEACAM5, CHI3L1, CHRM3, CHRNA4, CHUK, CIRBP, CLCN3, CCR3, CCR7, CMKLR1,
CNC2, CNR2, COL1A1, COL3A1, MAP3K8, CLDN7, CRP, CSF3, VCAN, CTSS, CUX1, CYP1A2, CYP2A13, CYP2B6, CFD, DPP4, HBEGF, ECE1, S1PR1, EDN1, EDNRA, EGF, EPHA2, SERPINB1, EPHX2,
EPO, ERBB2, ESAT, ESR1, ESR2, ETS2, F8, FABP4, FABP5, FCGR1A, FCGR2B, FCGR3B, FDPS, FER, FES, FKBP4, FOXF1, FOXD1, FLT3LG, FXN, GAS6, GATA3, GDF2, GHRHR, GLA,
GCLC, GCLM, GPX1, GRN, GSR, GSTM1, GSTP1, GTF2H4, CFHR1, HLA-C, HLA-DOA, HLA-E, HPX, HRG, HSD11B1, HSPA4, IFNAR1, IFNB1, IGF1, IGF2R, IL1RN, IL7, IL11, IL15, IL16,
IDO1, IRF4, ISG20, ITGA5, ITGAV, ITGB4, ITGB6, JAK1, KNG1, LAIR1, LGALS9, LIG4, LSP1, NBR1, MAS1, MCAM, CD46, MFAP1, MMP2, MMP3, MMP12, CD200, MT-CO1, NCF4, NEO1,
NFATC3, NFKB1, NFKB2, NINJ1, NOTCH1, NPR1, OAS3, P2RY6, P4HB, PEBP1, PRKN, PCP4, PDE7A, PECAM1, PER1, CFP, PHB1, SERPINA1, PLA2G2A, PLA2G4A, PLA2G5, PLCL1, PLD1, CTSA, PTPA,
PRKAR1A, PRKCA, PRKCD, MAPK8, PTGER3, PTGER4, PTGS1, PTHLH, PTX3, RAD51, MOK, RAP1B, RARA, PLAAT4, RASA1, RNASE3, RORA, RRBP1, S100A1, S100A12, S100B, SAA3P, SARS1, SCT, CCL5,
CCL13, CCL21, CCL22, SDC1, SDC2, SDC4, SFRP5, SGK1, PMEL, SLC5A1, SLC6A8, SLC8A1, SLC10A1, SMPD1, SMPD2, SOD2, TRIM21, SST, ST2, STAT1, TAC1, TAGLN, MAP3K7, ZEB1, TRBV20OR9-2,
PPP1R11, TERT, TFPI, TFRC, TGFA, THBS2, THOP1, KLF10, TNFAIP3, CRISP2, NR2C2, TRAF5, TRPM2, TTF1, TNFSF4, TXN, VDR, VHL, TRPV1, VTN, VWF, WNT5A, XRCC1, ZFP36, FOSL1,
MIA, PLA2G6, FOXN1, IKBKG, PIAS1, SOCS1, PDE5A, BECN1, TNFRSF25, RNGTT, RIPK1, TNFSF14, TNFRSF6B, SOCS2, PER2, BTRC, USP13, GPRC5A, CLDN1, SMC3, EXO1, SCAF11, LPAR2, ARHGEF2, XPR1,
MSC, S1PR2, KLF4, SLIT2, ADIPOQ, KCNK6, ITM2B, AIM2, GGPS1, IL27RA, PTGES, SART3, AREL1, LRPPRC, CCL26, IRF9, FST, ATG7, PROCR, PRDX4, CXCL13, POSTN, CXCR6, TRAF3IP2, CYSLTR1,
JTB, IMMT, LILRB4, WWP2, PSIP1, IRAK3, TPX2, PHLPP2, SULF1, BRD4, LY96, IBTK, SLC17A5, LATS2, SND1, CHIA, NAAA, SIGLEC8, IL17B, STK39, DROSHA, TBK1, CARD10, ICOS, IL19,
TBX21, IL20, GEMIN4, CKLF, CLEC1B, BPIFA1, TRPV2, ISYNA1, NELFCD, IL23A, FXYD5, IL20RA, TLR9, WNT4, DGCR8, FEV, TEX10, SARS2, MARCHF1, SLC52A1, IL26, GSDMB, LTB4R2, CHST7, SPHK2,
CEMIP, ABHD6, CFAP97, EPG5, NLRC4, SCAF1, TRPV4, VSIR, NOD2, IFIH1, SEMA4A, CLEC7A, P2RY12, MPPE1, WNK4, COLEC11, MMP28, SPAG16, MUL1, TIPE2, MAP3K19, ZC3H12A, ITCH, ASCC2, CARD11,
SPZ1, RETNLB, ATG16L2, ESAM, NLRP12, BPIFB1, CLEC6A, IL17F, BUD23, UCN3, IL22RA2, DCD, IL17RE, IL31RA, PTPRVP, CBLL2, PGAM5, MLKL, PIKFYVE, TRIM65, PRSS55, SPESP1, LCLAT1, OR10A4, CLEC9A,
KCNRG, LAMA1, MALAT1, IL31, LIN28B, MIR122, MIR127, MIR141, MIR150, MIR17, MIR199A1, MIR199A2, MIR223, MIR23A, MIR24-1, MIR27A, MIR34B, MIR17HG, MIR326, MIR146B, LINC00273, MIR636, MIR1246, LINC01672, OCLN,
LOC102723996, IRAIN, LINC02605, H3P42, H3P10
